Organism: Homo sapiens
Source: Enrichr library Jensen DISEASES Experimental 2025
Set type: genes associated with a disease
Resource: http://diseases.jensenlab.org/

Genes (95):
- ABHD16B (abhydrolase domain containing 16B)
- ADM2 (adrenomedullin 2)
- ARFRP1 (ARF related protein 1)
- ARSA (arylsulfatase A)
- BATF (basic leucine zipper ATF-like transcription factor)
- BCL2 (BCL2 apoptosis regulator)
- BCL9L (BCL9 like)
- BTNL2 (butyrophilin like 2)
- C6orf15 (chromosome 6 open reading frame 15)
- CCHCR1 (coiled-coil alpha-helical rod protein 1)
- CD40 (CD40 molecule)
- CHKB (choline kinase beta)
- CLTC (clathrin heavy chain)
- CPT1B (carnitine palmitoyltransferase 1B)
- CXCR5 (C-X-C motif chemokine receptor 5)
- DDX6 (DEAD-box helicase 6)
- ERBB2 (erb-b2 receptor tyrosine kinase 2)
- ERG28 (ergosterol biosynthesis 28 homolog)
- ETS1 (ETS proto-oncogene 1, transcription factor)
- EXOC2 (exocyst complex component 2)
- EXOC6 (exocyst complex component 6)
- FBXW8 (F-box and WD repeat domain containing 8)
- FLI1 (Fli-1 proto-oncogene, ETS transcription factor)
- FLVCR2 (FLVCR choline and putative heme transporter 2)
- GLRX5 (glutaredoxin 5)
- GRAMD1B (GRAM domain containing 1B)
- GRB7 (growth factor receptor bound protein 7)
- HES5 (hes family bHLH transcription factor 5)
- HHEX (hematopoietically expressed homeobox)
- HLA-B (major histocompatibility complex, class I, B)
- HLA-C (major histocompatibility complex, class I, C)
- HLA-DQA1 (major histocompatibility complex, class II, DQ alpha 1)
- HLA-DQA2 (major histocompatibility complex, class II, DQ alpha 2)
- HLA-DQB2 (major histocompatibility complex, class II, DQ beta 2)
- HLA-DRA (major histocompatibility complex, class II, DR alpha)
- HLA-DRB5 (major histocompatibility complex, class II, DR beta 5)
- HRK (harakiri, BCL2 interacting protein)
- IKZF3 (IKAROS family zinc finger 3)
- IL15RA (interleukin 15 receptor subunit alpha)
- IL2RA (interleukin 2 receptor subunit alpha)
- IRF4 (interferon regulatory factor 4)
- ITSN2 (intersectin 2)
- JDP2 (Jun dimerization protein 2)
- KALRN (kalirin RhoGEF kinase)
- KIF11 (kinesin family member 11)
- KLHDC7B (kelch domain containing 7B)
- LIME1 (Lck interacting transmembrane adaptor 1)
- LMF2 (lipase maturation factor 2)
- LPP (LIM domain containing preferred translocation partner in lipoma)
- MAPK8IP2 (mitogen-activated protein kinase 8 interacting protein 2)
- MGAT5 (alpha-1,6-mannosylglycoprotein 6-beta-N-acetylglucosaminyltransferase)
- MIEN1 (migration and invasion enhancer 1)
- MIOX (myo-inositol oxygenase)
- MMEL1 (membrane metalloendopeptidase like 1)
- MMP9 (matrix metallopeptidase 9)
- MUC22 (mucin 22)
- NCAPH2 (non-SMC condensin II complex subunit H2)
- NCOA1 (nuclear receptor coactivator 1)
- NCOA5 (nuclear receptor coactivator 5)
- PANK4 (pantothenate kinase 4 (inactive))
- PFKFB3 (6-phosphofructo-2-kinase/fructose-2,6-biphosphatase 3)
- PGAP3 (post-GPI attachment to proteins phospholipase 3)
- PHLPP1 (PH domain and leucine rich repeat protein phosphatase 1)
- PNMT (phenylethanolamine N-methyltransferase)
- POU5F1 (POU class 5 homeobox 1)
- PPP6R2 (protein phosphatase 6 regulatory subunit 2)
- PRXL2B (peroxiredoxin like 2B)
- PSORS1C1 (psoriasis susceptibility 1 candidate 1)
- PSORS1C2 (psoriasis susceptibility 1 candidate 2)
- PTRH2 (peptidyl-tRNA hydrolase 2)
- RBM17 (RNA binding motif protein 17)
- RGS1 (regulator of G protein signaling 1)
- RGS13 (regulator of G protein signaling 13)
- RGS21 (regulator of G protein signaling 21)
- RNFT2 (ring finger protein, transmembrane 2)
- RTEL1 (regulator of telomere elongation helicase 1)
- SBF1 (SET binding factor 1)
- SLC12A5 (solute carrier family 12 member 5)
- SLC2A4RG (SLC2A4 regulator)
- SYCE3 (synaptonemal complex central element protein 3)
- SYNE3 (spectrin repeat containing nuclear envelope family member 3)
- TCAP (titin-cap)
- TCF19 (transcription factor 19)
- TESC (tescalcin)
- TNFRSF14 (TNF receptor superfamily member 14)
- TNFRSF6B (TNF receptor superfamily member 6b)
- TPD52L2 (TPD52 like 2)
- TSBP1 (testis expressed basic protein 1)
- TTC34 (tetratricopeptide repeat domain 34)
- TTLL5 (tubulin tyrosine ligase like 5)
- TYMP (thymidine phosphorylase)
- UPK2 (uroplakin 2)
- VMP1 (vacuole membrane protein 1)
- ZBTB46 (zinc finger and BTB domain containing 46)
- ZGPAT (zinc finger CCCH-type and G-patch domain containing)

Set: NON-HODGKIN LYMPHOMA
